SMC1A (structural maintenance of chromosomes 1A)
Homo sapiens, TransmiR v3, ChIP-seq

Level 1: binding at a predicted promoter (552):
hsa-let-7a-2, hsa-let-7a-3, hsa-let-7b, hsa-let-7c, hsa-let-7f-2, hsa-let-7i, hsa-mir-1-1, hsa-mir-100, hsa-mir-101-1, hsa-mir-10392, hsa-mir-10393, hsa-mir-10394, hsa-mir-10395, hsa-mir-10396a, hsa-mir-10396b, hsa-mir-10397, hsa-mir-10398, hsa-mir-10399, hsa-mir-103b-2, hsa-mir-10400, hsa-mir-10401, hsa-mir-10522, hsa-mir-10523, hsa-mir-10525, hsa-mir-10526,
hsa-mir-106b, hsa-mir-10a, hsa-mir-11181, hsa-mir-11399, hsa-mir-11401, hsa-mir-1179, hsa-mir-1184-1, hsa-mir-1184-2, hsa-mir-1184-3, hsa-mir-1185-1, hsa-mir-1199, hsa-mir-1205, hsa-mir-1206, hsa-mir-1207, hsa-mir-1208, hsa-mir-12113, hsa-mir-12114, hsa-mir-12115, hsa-mir-12116, hsa-mir-12118, hsa-mir-12119, hsa-mir-12121, hsa-mir-12122, hsa-mir-12123, hsa-mir-12124,
hsa-mir-12125, hsa-mir-12126, hsa-mir-12127, hsa-mir-12128, hsa-mir-12129, hsa-mir-12130, hsa-mir-12132, hsa-mir-12133, hsa-mir-12135, hsa-mir-12136, hsa-mir-1225, hsa-mir-1228, hsa-mir-1231, hsa-mir-1234, hsa-mir-124-3, hsa-mir-1244-2, hsa-mir-1245b, hsa-mir-1250, hsa-mir-1251, hsa-mir-1258, hsa-mir-125b-1, hsa-mir-125b-2, hsa-mir-126, hsa-mir-1260b, hsa-mir-1267,
hsa-mir-1268a, hsa-mir-1271, hsa-mir-128-2, hsa-mir-1282, hsa-mir-1285-2, hsa-mir-1289-1, hsa-mir-129-2, hsa-mir-1290, hsa-mir-1302-1, hsa-mir-1302-10, hsa-mir-1302-2, hsa-mir-1302-3, hsa-mir-1302-5, hsa-mir-130a, hsa-mir-130b, hsa-mir-132, hsa-mir-133a-2, hsa-mir-135a-2, hsa-mir-137, hsa-mir-138-1, hsa-mir-139, hsa-mir-1469, hsa-mir-146b, hsa-mir-1470, hsa-mir-150,
hsa-mir-151b, hsa-mir-152, hsa-mir-153-1, hsa-mir-1538, hsa-mir-15b, hsa-mir-16-2, hsa-mir-181a-2, hsa-mir-181b-2, hsa-mir-181c, hsa-mir-181d, hsa-mir-1843, hsa-mir-188, hsa-mir-190a, hsa-mir-1910, hsa-mir-192, hsa-mir-193b, hsa-mir-194-1, hsa-mir-194-2, hsa-mir-195, hsa-mir-196a-2, hsa-mir-197, hsa-mir-1972-1, hsa-mir-199a-1, hsa-mir-202, hsa-mir-203b,
hsa-mir-204, hsa-mir-2054, hsa-mir-211, hsa-mir-212, hsa-mir-215, hsa-mir-218-1, hsa-mir-219a-1, hsa-mir-2355, hsa-mir-23a, hsa-mir-24-2, hsa-mir-25, hsa-mir-2681, hsa-mir-2682, hsa-mir-26a-1, hsa-mir-27a, hsa-mir-300, hsa-mir-301b, hsa-mir-3085, hsa-mir-3116-2, hsa-mir-3124, hsa-mir-3132, hsa-mir-3134, hsa-mir-3141, hsa-mir-3143, hsa-mir-3147,
hsa-mir-3148, hsa-mir-3155b, hsa-mir-3156-3, hsa-mir-3158-1, hsa-mir-3158-2, hsa-mir-3159, hsa-mir-3166, hsa-mir-3167, hsa-mir-3178, hsa-mir-3179-2, hsa-mir-3179-3, hsa-mir-3180-1, hsa-mir-3180-2, hsa-mir-3180-3, hsa-mir-3180-4, hsa-mir-3180-5, hsa-mir-3182, hsa-mir-3183, hsa-mir-3185, hsa-mir-3188, hsa-mir-3190, hsa-mir-3191, hsa-mir-3195, hsa-mir-3196, hsa-mir-3197,
hsa-mir-320b-1, hsa-mir-320e, hsa-mir-330, hsa-mir-335, hsa-mir-338, hsa-mir-339, hsa-mir-33a, hsa-mir-342, hsa-mir-345, hsa-mir-34a, hsa-mir-3529, hsa-mir-3609, hsa-mir-3615, hsa-mir-3619, hsa-mir-362, hsa-mir-3621, hsa-mir-3622a, hsa-mir-3622b, hsa-mir-3648-1, hsa-mir-3648-2, hsa-mir-3649, hsa-mir-365a, hsa-mir-3661, hsa-mir-3663, hsa-mir-3664,
hsa-mir-3670-1, hsa-mir-3670-2, hsa-mir-3671, hsa-mir-3675, hsa-mir-3678, hsa-mir-3681, hsa-mir-3686, hsa-mir-369, hsa-mir-3714, hsa-mir-371b, hsa-mir-375, hsa-mir-376a-1, hsa-mir-376a-2, hsa-mir-376b, hsa-mir-376c, hsa-mir-378d-1, hsa-mir-378h, hsa-mir-378i, hsa-mir-3908, hsa-mir-3913-1, hsa-mir-3913-2, hsa-mir-3915, hsa-mir-3918, hsa-mir-3919, hsa-mir-3921,
hsa-mir-3925, hsa-mir-3927, hsa-mir-3928, hsa-mir-3941, hsa-mir-3943, hsa-mir-3978, hsa-mir-409, hsa-mir-410, hsa-mir-412, hsa-mir-4251, hsa-mir-4253, hsa-mir-4256, hsa-mir-4258, hsa-mir-4260, hsa-mir-4266, hsa-mir-4267, hsa-mir-4273, hsa-mir-4280, hsa-mir-4291, hsa-mir-4294, hsa-mir-4296, hsa-mir-4297, hsa-mir-4298, hsa-mir-4301, hsa-mir-4304,
hsa-mir-4310, hsa-mir-4314, hsa-mir-4316, hsa-mir-4317, hsa-mir-4319, hsa-mir-4322, hsa-mir-4324, hsa-mir-4325, hsa-mir-4418, hsa-mir-4420, hsa-mir-4421, hsa-mir-4425, hsa-mir-4429, hsa-mir-4437, hsa-mir-4442, hsa-mir-4443, hsa-mir-4444-1, hsa-mir-4450, hsa-mir-4464, hsa-mir-4465, hsa-mir-4466, hsa-mir-4476, hsa-mir-4477a, hsa-mir-4477b, hsa-mir-4478,
hsa-mir-4481, hsa-mir-4483, hsa-mir-4486, hsa-mir-4488, hsa-mir-4492, hsa-mir-4495, hsa-mir-449a, hsa-mir-449b, hsa-mir-449c, hsa-mir-4505, hsa-mir-4508, hsa-mir-4513, hsa-mir-4514, hsa-mir-4516, hsa-mir-4520-1, hsa-mir-4520-2, hsa-mir-4521, hsa-mir-4522, hsa-mir-4527, hsa-mir-4530, hsa-mir-4531, hsa-mir-4536-1, hsa-mir-4536-2, hsa-mir-4540, hsa-mir-4632,
hsa-mir-4635, hsa-mir-4638, hsa-mir-4642, hsa-mir-4645, hsa-mir-4652, hsa-mir-4656, hsa-mir-4660, hsa-mir-4667, hsa-mir-4672, hsa-mir-4674, hsa-mir-4677, hsa-mir-4678, hsa-mir-4692, hsa-mir-4695, hsa-mir-4697, hsa-mir-4703, hsa-mir-4705, hsa-mir-4710, hsa-mir-4712, hsa-mir-4716, hsa-mir-4729, hsa-mir-4731, hsa-mir-4733, hsa-mir-4734, hsa-mir-4736,
hsa-mir-4737, hsa-mir-4739, hsa-mir-4740, hsa-mir-4741, hsa-mir-4746, hsa-mir-4748, hsa-mir-4750, hsa-mir-4754, hsa-mir-4757, hsa-mir-4758, hsa-mir-4763, hsa-mir-4764, hsa-mir-4767, hsa-mir-4771-2, hsa-mir-4783, hsa-mir-4793, hsa-mir-4794, hsa-mir-4796, hsa-mir-4800, hsa-mir-4802, hsa-mir-483, hsa-mir-486-1, hsa-mir-489, hsa-mir-497, hsa-mir-5002,
hsa-mir-500a, hsa-mir-500b, hsa-mir-501, hsa-mir-5010, hsa-mir-502, hsa-mir-504, hsa-mir-505, hsa-mir-5087, hsa-mir-5088, hsa-mir-5092, hsa-mir-5093, hsa-mir-511, hsa-mir-513c, hsa-mir-5186, hsa-mir-5188, hsa-mir-532, hsa-mir-541, hsa-mir-548ac, hsa-mir-548ah, hsa-mir-548ai, hsa-mir-548aj-1, hsa-mir-548ak, hsa-mir-548ao, hsa-mir-548ap, hsa-mir-548at,
hsa-mir-548au, hsa-mir-548ax, hsa-mir-548ay, hsa-mir-548d-2, hsa-mir-548f-3, hsa-mir-548f-5, hsa-mir-548h-5, hsa-mir-548o, hsa-mir-548q, hsa-mir-548u, hsa-mir-548v, hsa-mir-548x, hsa-mir-548x-2, hsa-mir-548y, hsa-mir-551a, hsa-mir-5571, hsa-mir-561, hsa-mir-563, hsa-mir-564, hsa-mir-568, hsa-mir-5680, hsa-mir-5684, hsa-mir-5689, hsa-mir-5691, hsa-mir-5692c-2,
hsa-mir-5693, hsa-mir-5696, hsa-mir-5698, hsa-mir-5700, hsa-mir-5702, hsa-mir-5703, hsa-mir-5704, hsa-mir-5707, hsa-mir-5708, hsa-mir-5787, hsa-mir-582, hsa-mir-592, hsa-mir-596, hsa-mir-598, hsa-mir-603, hsa-mir-604, hsa-mir-6068, hsa-mir-607, hsa-mir-6076, hsa-mir-6077, hsa-mir-6080, hsa-mir-6082, hsa-mir-6083, hsa-mir-6089-1, hsa-mir-6090,
hsa-mir-611, hsa-mir-612, hsa-mir-6129, hsa-mir-613, hsa-mir-6131, hsa-mir-6132, hsa-mir-615, hsa-mir-616, hsa-mir-617, hsa-mir-618, hsa-mir-638, hsa-mir-639, hsa-mir-642b, hsa-mir-646, hsa-mir-6499, hsa-mir-650, hsa-mir-6500, hsa-mir-6501, hsa-mir-6505, hsa-mir-651, hsa-mir-6511a-2, hsa-mir-652, hsa-mir-6529, hsa-mir-653, hsa-mir-654,
hsa-mir-656, hsa-mir-657, hsa-mir-660, hsa-mir-661, hsa-mir-663a, hsa-mir-670, hsa-mir-6716, hsa-mir-6719, hsa-mir-6724-1, hsa-mir-6724-2, hsa-mir-6724-3, hsa-mir-6724-4, hsa-mir-6730, hsa-mir-6736, hsa-mir-6737, hsa-mir-675, hsa-mir-6754, hsa-mir-6755, hsa-mir-6756, hsa-mir-6757, hsa-mir-6764, hsa-mir-6765, hsa-mir-6770-2, hsa-mir-6773, hsa-mir-6774,
hsa-mir-6782, hsa-mir-6784, hsa-mir-6788, hsa-mir-6791, hsa-mir-6793, hsa-mir-6796, hsa-mir-6798, hsa-mir-6811, hsa-mir-6813, hsa-mir-6815, hsa-mir-6823, hsa-mir-6826, hsa-mir-6829, hsa-mir-6833, hsa-mir-6859-2, hsa-mir-6859-4, hsa-mir-6860, hsa-mir-6863, hsa-mir-6870, hsa-mir-6872, hsa-mir-6875, hsa-mir-6876, hsa-mir-6880, hsa-mir-6883, hsa-mir-7-1,
hsa-mir-7-2, hsa-mir-7-3, hsa-mir-7109, hsa-mir-711, hsa-mir-7112, hsa-mir-7114, hsa-mir-7151, hsa-mir-7153, hsa-mir-7155, hsa-mir-7156, hsa-mir-7159, hsa-mir-718, hsa-mir-759, hsa-mir-760, hsa-mir-7845, hsa-mir-7846, hsa-mir-7847, hsa-mir-7852, hsa-mir-7853, hsa-mir-7855, hsa-mir-7973-2, hsa-mir-7977, hsa-mir-8052, hsa-mir-8058, hsa-mir-8063,
hsa-mir-8065, hsa-mir-8067, hsa-mir-8069-2, hsa-mir-8070, hsa-mir-8075, hsa-mir-8076, hsa-mir-8078, hsa-mir-8083, hsa-mir-8089, hsa-mir-9-1, hsa-mir-9-2, hsa-mir-9-3, hsa-mir-92b, hsa-mir-93, hsa-mir-938, hsa-mir-942, hsa-mir-9718, hsa-mir-98, hsa-mir-9851, hsa-mir-9898, hsa-mir-9899, hsa-mir-9900, hsa-mir-9902-1, hsa-mir-9902-2, hsa-mir-9903,
hsa-mir-9986, hsa-mir-99a

Level 2: binding at a promoter supported by high-throughput data (740):
hsa-mir-140, hsa-mir-6745, hsa-mir-1262, hsa-mir-6827, hsa-mir-3157, hsa-mir-548e, hsa-mir-128-1, hsa-mir-4745, hsa-mir-3659, hsa-mir-4797, hsa-mir-3605, hsa-mir-2110, hsa-mir-5699, hsa-mir-6790, hsa-mir-6881, hsa-mir-941-1, hsa-mir-4441, hsa-mir-577, hsa-mir-6816, hsa-mir-6797, hsa-mir-3926-1, hsa-mir-6865, hsa-mir-1248, hsa-mir-3170, hsa-mir-1236,
hsa-mir-3164, hsa-mir-19a, hsa-mir-6750, hsa-mir-3960, hsa-mir-4684, hsa-mir-6850, hsa-mir-579, hsa-mir-3935, hsa-mir-5582, hsa-mir-4473, hsa-mir-6832, hsa-mir-183, hsa-let-7a-1, hsa-mir-6851, hsa-mir-425, hsa-mir-1287, hsa-mir-6809, hsa-mir-1537, hsa-mir-6749, hsa-mir-609, hsa-mir-151a, hsa-mir-6874, hsa-mir-765, hsa-mir-1303, hsa-mir-4640,
hsa-mir-3135a, hsa-mir-625, hsa-mir-200c, hsa-mir-4517, hsa-mir-4673, hsa-mir-6511b-2, hsa-mir-3688-2, hsa-mir-1181, hsa-mir-1296, hsa-mir-4467, hsa-mir-6508, hsa-mir-6783, hsa-mir-3680-1, hsa-mir-6806, hsa-mir-4775, hsa-mir-766, hsa-mir-4498, hsa-mir-3130-2, hsa-mir-30c-1, hsa-mir-6760, hsa-mir-6839, hsa-mir-621, hsa-mir-3200, hsa-let-7d, hsa-mir-6787,
hsa-mir-6866, hsa-mir-4725, hsa-mir-4306, hsa-mir-6893, hsa-mir-5690, hsa-mir-6890, hsa-mir-3150a, hsa-mir-3199-2, hsa-mir-6769a, hsa-mir-6838, hsa-mir-3127, hsa-mir-1238, hsa-mir-3666, hsa-mir-3125, hsa-mir-32, hsa-mir-550a-3, hsa-mir-6746, hsa-mir-455, hsa-mir-15a, hsa-mir-571, hsa-mir-4728, hsa-mir-3128, hsa-mir-4782, hsa-mir-6888, hsa-mir-4680,
hsa-mir-3658, hsa-mir-5009, hsa-mir-5192, hsa-mir-4753, hsa-mir-548aw, hsa-mir-6852, hsa-mir-6799, hsa-mir-3614, hsa-mir-1233-2, hsa-mir-4323, hsa-mir-671, hsa-mir-6780a, hsa-mir-6515, hsa-mir-3655, hsa-mir-1284, hsa-mir-7978, hsa-mir-4785, hsa-mir-6882, hsa-mir-4709, hsa-mir-4329, hsa-mir-4427, hsa-mir-595, hsa-mir-3122, hsa-mir-378e, hsa-mir-21,
hsa-mir-6763, hsa-mir-553, hsa-mir-29b-2, hsa-mir-4512, hsa-mir-3163, hsa-mir-6081, hsa-mir-3652, hsa-mir-1304, hsa-mir-4451, hsa-mir-4751, hsa-mir-939, hsa-mir-3146, hsa-mir-4469, hsa-mir-6728, hsa-mir-6729, hsa-mir-1322, hsa-mir-6075, hsa-mir-2116, hsa-mir-6861, hsa-mir-7848, hsa-mir-554, hsa-mir-29c, hsa-let-7g, hsa-mir-659, hsa-mir-6887,
hsa-mir-6825, hsa-mir-1229, hsa-mir-6886, hsa-mir-3133, hsa-mir-597, hsa-mir-4720, hsa-mir-1915, hsa-mir-5586, hsa-mir-5091, hsa-mir-548t, hsa-mir-4761, hsa-mir-4707, hsa-mir-6748, hsa-mir-3936, hsa-mir-3151, hsa-mir-8073, hsa-mir-7854, hsa-mir-6776, hsa-mir-5581, hsa-mir-6727, hsa-mir-4459, hsa-mir-1273d, hsa-mir-566, hsa-mir-6084, hsa-mir-4439,
hsa-mir-484, hsa-mir-148b, hsa-mir-769, hsa-mir-4768, hsa-mir-4479, hsa-mir-4714, hsa-mir-578, hsa-mir-3620, hsa-mir-4518, hsa-mir-4804, hsa-mir-548am, hsa-mir-4295, hsa-mir-3162, hsa-mir-3155a, hsa-mir-6739, hsa-mir-6785, hsa-mir-4511, hsa-mir-6840, hsa-mir-4422, hsa-mir-6747, hsa-mir-6125, hsa-mir-4787, hsa-mir-567, hsa-mir-6854, hsa-mir-6862-2,
hsa-mir-1268b, hsa-mir-2277, hsa-mir-551b, hsa-mir-96, hsa-mir-548k, hsa-mir-148a, hsa-mir-6821, hsa-mir-2467, hsa-mir-548s, hsa-mir-4784, hsa-mir-7161, hsa-mir-4795, hsa-mir-23b, hsa-mir-26b, hsa-mir-548al, hsa-mir-1306, hsa-mir-4721, hsa-mir-7157, hsa-mir-6721, hsa-mir-4688, hsa-mir-876, hsa-mir-4658, hsa-mir-4687, hsa-mir-4700, hsa-mir-550a-2,
hsa-mir-5190, hsa-mir-3610, hsa-mir-6762, hsa-mir-4447, hsa-mir-210, hsa-mir-593, hsa-mir-6805, hsa-mir-424, hsa-mir-5090, hsa-mir-4519, hsa-mir-4647, hsa-mir-4756, hsa-mir-6858, hsa-mir-203a, hsa-mir-95, hsa-mir-6810, hsa-mir-4637, hsa-mir-4799, hsa-mir-6165, hsa-mir-4781, hsa-mir-4257, hsa-mir-4713, hsa-mir-378a, hsa-mir-7150, hsa-mir-499a,
hsa-mir-4504, hsa-mir-4448, hsa-mir-6771, hsa-mir-30c-2, hsa-mir-1273h, hsa-mir-5000, hsa-mir-1343, hsa-mir-4489, hsa-mir-6509, hsa-mir-5187, hsa-mir-4641, hsa-mir-6770-1, hsa-mir-7108, hsa-mir-7106, hsa-mir-941-2, hsa-mir-4480, hsa-mir-6835, hsa-mir-4774, hsa-mir-3680-2, hsa-mir-6504, hsa-mir-7974, hsa-mir-588, hsa-mir-3657, hsa-mir-3189, hsa-mir-548c,
hsa-mir-3975, hsa-mir-5008, hsa-mir-4747, hsa-mir-3181, hsa-mir-874, hsa-mir-1307, hsa-mir-4457, hsa-mir-4503, hsa-mir-4274, hsa-mir-3656, hsa-mir-103a-1, hsa-mir-4482, hsa-mir-4458, hsa-mir-4449, hsa-mir-6753, hsa-mir-1178, hsa-mir-6869, hsa-mir-3177, hsa-mir-6512, hsa-mir-6731, hsa-mir-1294, hsa-mir-4762, hsa-mir-6885, hsa-mir-2909, hsa-mir-941-5,
hsa-mir-1302-11, hsa-mir-4727, hsa-mir-632, hsa-mir-6506, hsa-mir-6877, hsa-mir-1301, hsa-mir-5588, hsa-mir-542, hsa-mir-6510, hsa-mir-450b, hsa-mir-3139, hsa-mir-4453, hsa-mir-562, hsa-mir-589, hsa-mir-3115, hsa-mir-4668, hsa-mir-320a, hsa-mir-5047, hsa-mir-1200, hsa-mir-6841, hsa-mir-4523, hsa-mir-637, hsa-mir-1286, hsa-mir-556, hsa-mir-6804,
hsa-mir-8082, hsa-mir-6768, hsa-mir-4499, hsa-mir-4803, hsa-mir-18a, hsa-mir-6878, hsa-mir-4798, hsa-mir-6855, hsa-mir-3165, hsa-mir-1913, hsa-mir-4738, hsa-mir-1243, hsa-mir-1183, hsa-mir-4663, hsa-mir-636, hsa-mir-614, hsa-mir-658, hsa-mir-4515, hsa-mir-3922, hsa-mir-30b, hsa-mir-340, hsa-mir-1247, hsa-mir-7851, hsa-mir-6808, hsa-mir-1285-1,
hsa-mir-1253, hsa-mir-3611, hsa-mir-22, hsa-mir-3126, hsa-mir-7152, hsa-mir-4633, hsa-mir-3198-2, hsa-mir-3194, hsa-mir-6800, hsa-mir-193a, hsa-mir-922, hsa-mir-4428, hsa-mir-20a, hsa-mir-548as, hsa-mir-4722, hsa-mir-4999, hsa-mir-4676, hsa-mir-4653, hsa-mir-4726, hsa-mir-1244-1, hsa-mir-4423, hsa-mir-4685, hsa-mir-301a, hsa-mir-4528, hsa-mir-3193,
hsa-mir-5003, hsa-mir-4691, hsa-mir-7705, hsa-mir-6848, hsa-mir-647, hsa-mir-628, hsa-mir-6772, hsa-mir-4526, hsa-mir-548f-1, hsa-mir-6819, hsa-mir-1825, hsa-mir-4424, hsa-mir-544b, hsa-mir-4744, hsa-mir-6836, hsa-mir-6846, hsa-mir-761, hsa-mir-643, hsa-mir-626, hsa-mir-6767, hsa-mir-933, hsa-mir-5191, hsa-mir-7706, hsa-mir-6124, hsa-mir-4648,
hsa-mir-26a-2, hsa-mir-7113, hsa-mir-1255b-2, hsa-mir-5688, hsa-mir-558, hsa-mir-4470, hsa-mir-4681, hsa-mir-548a-3, hsa-mir-17, hsa-mir-3651, hsa-mir-1204, hsa-mir-6732, hsa-mir-3650, hsa-mir-4307, hsa-mir-6862-1, hsa-mir-619, hsa-mir-450a-1, hsa-mir-1305, hsa-mir-3679, hsa-mir-3160-1, hsa-mir-3653, hsa-mir-1293, hsa-mir-569, hsa-mir-4435-1, hsa-mir-7844,
hsa-mir-3912, hsa-mir-3929, hsa-mir-548b, hsa-mir-4254, hsa-mir-4506, hsa-mir-3120, hsa-mir-887, hsa-mir-3179-1, hsa-mir-4646, hsa-mir-4259, hsa-mir-30e, hsa-mir-5006, hsa-mir-6779, hsa-mir-6818, hsa-mir-1224, hsa-mir-1255a, hsa-mir-581, hsa-mir-601, hsa-mir-1233-1, hsa-mir-8057, hsa-mir-6726, hsa-mir-4446, hsa-mir-6717, hsa-mir-744, hsa-mir-641,
hsa-mir-4698, hsa-mir-644a, hsa-mir-664a, hsa-mir-147b, hsa-mir-4308, hsa-mir-214, hsa-mir-142, hsa-mir-943, hsa-mir-6853, hsa-mir-218-2, hsa-mir-1276, hsa-mir-198, hsa-mir-3662, hsa-mir-3917, hsa-mir-181b-1, hsa-mir-605, hsa-mir-4749, hsa-mir-5584, hsa-mir-4655, hsa-mir-4654, hsa-mir-2276, hsa-mir-4292, hsa-mir-6812, hsa-mir-4665, hsa-mir-5089,
hsa-mir-185, hsa-mir-3940, hsa-mir-2861, hsa-mir-4535, hsa-mir-663b, hsa-mir-6775, hsa-mir-503, hsa-mir-6070, hsa-mir-5587, hsa-mir-548h-1, hsa-mir-6859-3, hsa-mir-326, hsa-mir-3654, hsa-mir-940, hsa-mir-31, hsa-mir-1976, hsa-mir-1252, hsa-mir-3176, hsa-mir-3192, hsa-mir-548j, hsa-mir-7704, hsa-mir-3939, hsa-mir-4786, hsa-mir-4742, hsa-mir-4326,
hsa-mir-3944, hsa-mir-3618, hsa-mir-5094, hsa-mir-19b-1, hsa-mir-4766, hsa-mir-5695, hsa-mir-6849, hsa-mir-3161, hsa-mir-4765, hsa-mir-3175, hsa-mir-877, hsa-mir-3140, hsa-mir-320b-2, hsa-mir-155, hsa-mir-583, hsa-mir-1908, hsa-mir-5687, hsa-mir-6837, hsa-mir-1914, hsa-mir-648, hsa-let-7f-1, hsa-mir-191, hsa-mir-1539, hsa-mir-8086, hsa-mir-6845,
hsa-mir-450a-2, hsa-mir-6516, hsa-mir-6847, hsa-mir-591, hsa-mir-4474, hsa-mir-101-2, hsa-mir-555, hsa-mir-5585, hsa-mir-6831, hsa-mir-6759, hsa-mir-640, hsa-mir-1182, hsa-mir-6770-3, hsa-mir-8072, hsa-mir-5697, hsa-mir-2278, hsa-mir-6807, hsa-mir-3916, hsa-mir-16-1, hsa-mir-4769, hsa-mir-7856, hsa-mir-4320, hsa-mir-3616, hsa-mir-941-3, hsa-mir-1292,
hsa-mir-1278, hsa-mir-6511a-1, hsa-mir-1273c, hsa-mir-186, hsa-mir-548w, hsa-mir-6742, hsa-mir-6792, hsa-mir-608, hsa-mir-181a-1, hsa-mir-4777, hsa-mir-580, hsa-mir-4452, hsa-mir-548o-2, hsa-mir-4438, hsa-mir-6740, hsa-mir-4315-2, hsa-mir-1254-1, hsa-mir-6803, hsa-mir-6738, hsa-mir-559, hsa-mir-4639, hsa-mir-4659a, hsa-mir-33b, hsa-mir-3137, hsa-mir-107,
hsa-mir-585, hsa-mir-8085, hsa-mir-7111, hsa-mir-30a, hsa-mir-361, hsa-mir-6513, hsa-mir-6511b-1, hsa-mir-6777, hsa-mir-5004, hsa-mir-3202-1, hsa-mir-5692b, hsa-mir-6889, hsa-mir-6844, hsa-mir-4525, hsa-mir-5682, hsa-mir-3136, hsa-mir-196a-1, hsa-mir-4440, hsa-mir-6824, hsa-mir-24-1, hsa-mir-6735, hsa-mir-3179-4, hsa-mir-182, hsa-mir-6743, hsa-mir-6758,
hsa-mir-1237, hsa-mir-635, hsa-mir-6741, hsa-mir-548n, hsa-mir-3116-1, hsa-mir-548aq, hsa-mir-630, hsa-mir-6842, hsa-mir-8055, hsa-mir-378g, hsa-mir-586, hsa-mir-575, hsa-mir-4664, hsa-mir-762, hsa-mir-6751, hsa-mir-4500, hsa-mir-3613, hsa-mir-3677, hsa-mir-627, hsa-mir-6828, hsa-mir-135b, hsa-mir-7107, hsa-mir-4287, hsa-mir-4315-1, hsa-mir-6778,
hsa-mir-30d, hsa-mir-4755, hsa-mir-7843, hsa-mir-4724, hsa-mir-620, hsa-mir-5194, hsa-mir-3692, hsa-mir-196b, hsa-mir-550a-1, hsa-mir-6817, hsa-mir-6769b, hsa-mir-199a-2, hsa-mir-634, hsa-mir-324, hsa-mir-548l, hsa-mir-3121, hsa-mir-1227, hsa-mir-3153, hsa-mir-6814, hsa-mir-4669, hsa-mir-454, hsa-mir-6879, hsa-mir-365b, hsa-mir-4723, hsa-mir-6871,
hsa-mir-187, hsa-mir-7641-2, hsa-mir-5096, hsa-mir-937, hsa-mir-3684, hsa-mir-4671, hsa-mir-8077, hsa-mir-6789, hsa-mir-6734, hsa-mir-28, hsa-mir-3138, hsa-mir-600, hsa-mir-4461, hsa-mir-1281, hsa-mir-4434, hsa-mir-3691, hsa-mir-8066, hsa-mir-8064, hsa-mir-623, hsa-mir-6868, hsa-mir-548ar, hsa-mir-6801, hsa-mir-1288, hsa-mir-1909, hsa-mir-8485,
hsa-mir-4706, hsa-mir-27b, hsa-mir-6864, hsa-mir-4263, hsa-mir-378d-2, hsa-mir-3942, hsa-mir-491, hsa-mir-6859-1, hsa-mir-4666a, hsa-mir-6843, hsa-mir-4651, hsa-mir-6802, hsa-mir-1291, hsa-mir-590, hsa-mir-4534, hsa-mir-1180, hsa-mir-3973, hsa-mir-4436b-1, hsa-mir-383, hsa-mir-576, hsa-mir-1226, hsa-mir-4270, hsa-mir-3064, hsa-mir-153-2, hsa-mir-4435-2,
hsa-mir-4485, hsa-mir-1302-4, hsa-mir-7110, hsa-mir-941-4, hsa-mir-1289-2, hsa-mir-6502, hsa-mir-5001, hsa-mir-4657, hsa-mir-4644, hsa-mir-3909, hsa-mir-378j, hsa-mir-873, hsa-mir-6514, hsa-mir-6830, hsa-mir-103a-2, hsa-mir-4285, hsa-mir-548d-1, hsa-mir-6822, hsa-mir-6794, hsa-mir-6780b, hsa-mir-4779, hsa-mir-3173, hsa-mir-548aa-2, hsa-mir-6786, hsa-mir-92a-1,
hsa-mir-7976, hsa-mir-3690-1, hsa-mir-6079, hsa-mir-6892, hsa-mir-664b, hsa-mir-6781, hsa-mir-5706, hsa-mir-6820, hsa-mir-141, hsa-mir-3174, hsa-mir-6733, hsa-mir-3607, hsa-mir-6856, hsa-mir-6766, hsa-mir-4730
